# multiple mitochondrial dysfunctions syndrome 10

Organism: Drosophila melanogaster
Source: Alliance of Genome Resources disease annotations
Evidence codes: IEA electronic annotation

A multiple mitochondrial dysfunctions syndrome characterized by proximal and axial muscle weakness, fluctuating creatine kinase elevation, respiratory insufficiency and central nervous symptoms, including learning difficulties and neurobehavioral comorbidities, that has material basis in compound heterozygous mutation in the CIAO1 gene on chromosome 2q11.

Associated genes (1):
- Ciao1 (Ciao1): implicated via orthology, IEA based on CIAO1 (Hsa)

Identifier: DOID:0070737
Synonyms: MMDS10
Parent terms: is a autosomal recessive disease; is a multiple mitochondrial dysfunctions syndrome
